# KLF11 (KLF transcription factor 11)

Organism: Homo sapiens
Source: ChEA3 tissue library, lymphatic
Content: genes co-expressed with the factor in samples of this tissue

Co-expressed genes (300):
KLF4, ANGPTL1, PLN, PDLIM3, RIPPLY2, FXYD1, MYOC, OMD, PLA2G4A, CCN5, KLF10, OSR2, CFD, TUBAL3, PRELP, OGN, GLT8D2, MFAP4, PLCXD3, CXCL2, CASQ2, SELP, ECM2, TMOD1, LHFPL6,
RERG, NEXN, SFRP1, SERTAD1, FMOD, HSPB3, CKMT2, DOK5, ENTREP1, ATP1A2, TCEAL1, APCDD1, ACKR3, CNN1, SORBS1, SBSPON, CTSK, EDIL3, DSTN, DCAF12L2, DTNA, CSRNP1, MGP, RASL12, CYP4X1,
GPC3, FAM180B, HRCT1, PI16, ACTA2, CRYAB, RP11-481H12.1, NXPH3, DNAJC18, ABCA10, HOXC10, RAB9B, MFAP5, DCN, XG, EGR1, IL33, SGCE, MYLKP1, DAB1, TPM2, MYLK, ID4, CPE, TMEM35A,
PHYHIP, DPT, TNXB, RAPGEF4, TRIM54, CSDC2, AC003682.17, IGFBP6, PTGS2, CCDC3, C1QTNF7, PLAC9, HIGD1AP11, MSRB3, RP11-309L24.6, CLEC3B, DES, SLMAP, TPPP3, THBD, TMEM47, HMGCLL1, FILIP1L, SCARA5, ATF3,
GDF3, APOD, KCNS2, CPXM2, LMOD1, RAMP3, GSTM5, GADD45B, CHSY1, IRAG1, NRN1, HSPB2-C11orf52, SOD3, RPE65, SH3BGR, GDF10, LNP1, MYOCD, ANGPTL5, GSN, RAMP2, SMOC2, CFL2, TENT5B, TMEM252,
SGCA, AC018738.2, PRKAA2, ACKR4, SOCS3, PDE1A, CAP2, PLPP3, SPARCL1, PDZRN4, PDGFC, CSRP1, CPQ, TPM1, JPH2, PCDHB4, TCEAL4, ADAM33, PDGFRL, SPEG, HSPB8, KITLG, HPSE2, NTRK3, HMGB3P10,
TCEAL3, SNCAIP, HAPLN2, CPED1, PODN, RP11-145O15.2, RNF180, ACTG2, PNCK, GLRB, PLA1A, CXCL14, GINM1, MXRA8, MAOB, KCNMB1, RRAD, RBM24, DBNDD2, MAMDC2, CCN3, RPL9P31, PLA2G5, SCRG1, FHL5,
HSPB2, HSPB7, APOLD1, LMX1A, AOC3, PPP1R14A, PTCHD3, OXGR1, ITGA8, FOSB, SELENOW, C1QTNF2, NDN, TCEAL7, LYNX1, PDZRN3, NIPAL2, LRRC70, ADGRL3, GOLGA6L4, HOXC12, ZFP36, OLFML3, FOXP2, RXRG,
COPZ2, NMNAT2, RP11-136C24.3, ZSCAN4, CRTAP, FBLN7, SMIM10, CSGALNACT1, CCL8, MPP7, PCOLCE2, MT1M, SOX7, LEFTY2, KLF9, DNAJC5G, CHRDL1, RP11-345J13.1, OLFML1, BCL2L2, SSH1, FILIP1, HERC2P9, TTLL7, AQP1,
GAS1, ITIH5, SCARA3, SGCD, ALDH1A2, CHMP3, THBS4, SGK1, LDOC1, SBDS, NFIL3, SCN3B, GASK1A, LRRN4CL, DNAJB5, PMP22, SCUBE3, CRLF1, SELENOM, FHL1, IER3, NR4A1, VEGFD, GNAL, PPP1R12B,
VIT, FABP3, HAS3, INPP1, PALLD, CDK15, MATN2, NPAS4, DLC1, NTN1, PGM5, GSC, TMEM100, IGSF10, RP11-339A7.1, C1QTNF1, SLC1A7, TSPAN7, EBF2, MLF1, SBDSP1, AGTR1, TRIB1, LGALS3, TRPC4,
USP53, ANGPTL2, MMP27, CYBRD1, LAPTM4A, NPTN, FHL2, PLCB4, PDE5A, FOXC1, FERMT2, PARM1, METTL24, MUSTN1, FZD7, LGALSL, ABCA9, ZIC4, PLAAT1, HTR2A, C1orf54, ARHGAP20, ANKRD29, ROBO3, RGS7BP
